Organism: Homo sapiens
Source: CellMarker 2.0
Tissue: Blood
Condition: Peritoneal carcinomatosis

Marker genes (1):
- CD163 (CD163 molecule): experiment (PMID 31171626)

Cell type: M2 macrophage, Blood, Peritoneal carcinomatosis
Cell Ontology: CL:0000890
Papers: Multiplex profiling of peritoneal metastases from gastric adenocarcinoma identified novel targets and molecular subtypes that predict treatment response. Gut 2019 (PMID 31171626)
